# POU2F3 (POU class 2 homeobox 3)

Organism: Homo sapiens
Source: ChEA3, Enrichr query co-occurrence library
Content: the 300 genes that most often appear with the factor in gene lists submitted for enrichment analysis

Co-occurring genes (299):
PTP4A3, TINAGL1, EGR1, VSIG2, GATA3, KLF4, AURKB, HOOK2, ATF3, BHLHE40, FOS, SLC6A2, CSTB, PLPPR3, KLF5, NCOA3, HOOK1, EHF, DLEC1, ELF3, CPA4, CACNA1A, COL1A1, LGALS12, LOXL2,
OVOL1, CLDN4, LGALSL, LPAR1, FZR1, THBS1, CDH15, GRHL3, FGFR1, LAMC2, PXDN, CXCL10, DSP, GRHL2, CHEK2, MELTF, CCND1, NFIB, CELSR1, GDF15, FOXQ1, TFAP2C, PRDM1, NPPC, ALPL,
FN1, CCN1, BCL11B, KRT18, POLR2D, FGFR2, TRPM2, SMIM29, SOX9, LEF1, ANO1, BTG2, PPL, NR4A2, ADH7, GCH1, SOAT2, SERPINE1, DDR2, MMP25, SGK1, TFCP2L1, ERBB3, C1QTNF1, TFAP2A,
PPP2R2C, LPL, TMPRSS4, TGFBI, GJB3, EDN1, FOSL1, ESRP1, AQP3, COBL, BCL11A, GJB2, RUNX1, PAX6, JUN, REXO2, TACSTD2, SGK3, PCDHB16, SLC15A1, VAV3, TNC, DUSP5, PRDM16, MPZL2,
MYB, MSX2, PTGS1, PDPK1, FGFR3, SLC7A5, CDKN1A, SERPINB8, DLX3, ID1, RORA, LIPH, KRT80, CEBPA, TRIM29, CEBPD, IL1R2, FOSB, PRSS8, PTGS2, MRTFA, EPAS1, GNA14, CCN2, CRYBG2,
UNC5B, EGLN3, EPHA2, TUFT1, PRNP, CYP1B1, SLC5A1, LAMB3, NR4A1, CHD6, PRKCSH, POU3F1, FGFBP1, NR3C1, TNS1, ST14, PKP1, MECOM, BMP7, KIT, PPARG, FOXA1, PDZD2, GRM4, SCNN1A,
KLK10, GRB7, MAL2, PDGFRA, ANK1, TNS4, CXXC1, EGR2, NDRG1, CDX2, ACP3, TMEM45B, ZNF750, IRF1, KRT15, SLURP1, EGR3, PAEP, ASCL2, IGFBP3, GPX3, DUSP12, SH3RF2, COL17A1, WNT4,
CASZ1, CDKN2B, PMEL, ATP2A3, SCIN, TXNIP, PDZK1IP1, BARX2, GPX2, ESR1, KLF6, TMPRSS13, S100A11P1, HSPB1, ZBTB16, KRT23, FADS1, ETS2, PADI2, SLC34A2, NR3C2, TGM1, MME, LAD1, TJP3,
ALDH1A3, GPRC5A, PERP, BMP2, SLC7A11, S100G, ETV4, NECTIN4, COL5A1, NT5E, CLDN1, ANXA1, NELL2, CADPS2, PCDH1, IRF6, ASS1, CPM, KRT19, CYP21A2, FZD9, DUSP6, GATA4, LCN2, SOX2,
ADM, FANCA, EFNA2, RGS18, ESRRG, HHAT, SULT2B1, APOD, CRISPLD2, ALDH3A1, RAPGEFL1, ABLIM1, NECTIN1, CADM1, NFKBIA, PADI3, EOMES, NTRK2, CD36, ETS1, TAGLN, SUSD2, EVPL, ADRB2, PROX1,
DCLK1, SMPDL3B, PLEKHG6, FCGBP, AKAP12, PHLDA1, SEMA6A, ESPN, PCSK6, CDCP1, DDIT4, VDR, MYO5B, ZBTB7C, FMO4, MEIS2, WFDC2, EPCAM, ADGRG1, USP2, RAB11FIP4, XAF1, PPARA, DPYSL3, CD55,
MOCOS, BCAT1, CXCL12, CITED2, BCL6, TGFB2, SPINT1, CHAC1, SDC4, HOPX, EBF1, ID4, FSTL1, CRABP2, FOSL2, GADD45A, SORL1, WNT3, SOCS3, TGM2, CCND2, HYAL1, F2RL1, ILDR1
